# Neurologic Dysfunction

Organism: Homo sapiens
Source: DisGeNET, curated associations
Class: Finding

Associated genes (5):
- ATP7A (ATPase copper transporting alpha): score 0.30; CTD; 2 papers
- GDNF (glial cell derived neurotrophic factor): score 0.30; CTD; 1 papers
- PITX3 (paired like homeodomain 3): score 0.30; CTD; 1 papers
- ALDH5A1 (aldehyde dehydrogenase 5 family member A1): score 0.30; CTD; 1 papers
- CNDP1 (carnosine dipeptidase 1): score 0.30; CTD; 1 papers

UMLS: C0751377
